P02766 Phenylethylamine degradation
Homo sapiens, miEAA, miRWalk Pathways mature

microRNAs (1):
- hsa-let-7a-5p
